# minus-end-directed microtubule motor activity

Organism: Gallus gallus
Source: Gene Ontology annotations
Aspect: molecular function
Evidence codes: IBA biological aspect of ancestor; IEA electronic annotation

A motor activity that generates movement along a microtubule toward the minus end, driven by ATP hydrolysis.

Genes annotated directly (2):
- DYNC2H1 (dynein cytoplasmic 2 heavy chain 1): contributes to, IEA | enables, IEA
- DYNC1H1 (dynein cytoplasmic 1 heavy chain 1): contributes to, IEA | enables, IEA; IBA

Genes annotated directly: enables, IEA (7):
- DNAH10 (dynein axonemal heavy chain 10)
- DNAH17 (dynein axonemal heavy chain 17)
- DNAH7 (dynein axonemal heavy chain 7)
- DNAH9 (dynein axonemal heavy chain 9)
- DNAH3 (dynein axonemal heavy chain 3)
- DNAH5 (dynein axonemal heavy chain 5)
- A0A8V0X8G2

Genes annotated directly: enables, IEA; IBA (4):
DNAH5L, DNAH8, DNAH1, DNAH12

Identifier: GO:0008569
Synonyms: ATP-dependent microtubule motor activity, minus-end-directed; ATP-dependent minus-end-directed microtubule motor activity; microtubule motor activity, minus-end-directed; minus-end-directed ATP-dependent microtubule motor activity
Parent terms: is a microtubule motor activity
